Disease: arrhythmogenic right ventricular dysplasia 10
Species: Xenopus tropicalis
Database: Alliance of Genome Resources disease annotations
Description: An arrhythmogenic right ventricular dysplasia that has material basis in heterozygous mutation in the desmoglein-2 gene (DSG2) on chromosome 18q12.
Identifier: DOID:0110081
Synonyms: arrhythmogenic right ventricular cardiomyopathy 10; arrhythmogenic right ventricular cardiomyopathy, type 10; ARVC10; ARVD10; familial arrhythmogenic right ventricular dysplasia 10
Parent terms: is a arrhythmogenic right ventricular cardiomyopathy; is a autosomal dominant disease
Evidence codes: IEA electronic annotation

Associated genes (1):
- dsg2 (desmoglein 2): implicated via orthology, IEA based on DSG2 (Hsa), Dsg2 (Mmu)
